mir-548
Homo sapiens, miEAA, miRBase Family precursor

microRNAs (74):
hsa-mir-548q hsa-mir-548aj-2 hsa-mir-548as hsa-mir-548ao hsa-mir-548ah hsa-mir-548aw hsa-mir-548am hsa-mir-548z hsa-mir-548ay hsa-mir-548aq hsa-mir-548ba hsa-mir-548al hsa-mir-548w hsa-mir-548ag-2 hsa-mir-548d-1 hsa-mir-548ai hsa-mir-548f-5 hsa-mir-548b hsa-mir-548h-2 hsa-mir-548p hsa-mir-548y hsa-mir-548j hsa-mir-570 hsa-mir-548ac hsa-mir-548x-2
hsa-mir-548i-3 hsa-mir-548bb hsa-mir-548aa-2 hsa-mir-548f-4 hsa-mir-548ak hsa-mir-548v hsa-mir-548d-2 hsa-mir-548l hsa-mir-548ae-2 hsa-mir-548ap hsa-mir-548n hsa-mir-548h-1 hsa-mir-603 hsa-mir-548f-1 hsa-mir-548ab hsa-mir-548aa-1 hsa-mir-548a-1 hsa-mir-548e hsa-mir-548k hsa-mir-548h-3 hsa-mir-548ad hsa-mir-548m hsa-mir-548aj-1 hsa-mir-548ax hsa-mir-548f-2
hsa-mir-548h-5 hsa-mir-548a-2 hsa-mir-548u hsa-mir-548at hsa-mir-548h-4 hsa-mir-548av hsa-mir-548t hsa-mir-548s hsa-mir-548a-3 hsa-mir-548g hsa-mir-548ag-1 hsa-mir-548ae-1 hsa-mir-548az hsa-mir-548o-2 hsa-mir-579 hsa-mir-548ar hsa-mir-548an hsa-mir-548c hsa-mir-548i-4 hsa-mir-548f-3 hsa-mir-548au hsa-mir-548i-1 hsa-mir-548x hsa-mir-548i-2
